GO term: arabinose:proton symporter activity
Species: Escherichia coli K-12
Database: Gene Ontology annotations
Description: Enables the transfer of a solute or solutes from one side of a membrane to the other according to the reaction: arabinose(out) + H+(out) = arabinose(in) + H+(in).
Identifier: GO:0015518
Synonyms: arabinose:hydrogen symporter activity
Parent terms: is a carbohydrate:proton symporter activity; is a arabinose transmembrane transporter activity
Aspect: molecular function
Evidence codes: IBA biological aspect of ancestor; IDA direct assay

Genes annotated directly (1):
- fucP (L-fucose:H(+) symporter): enables, IDA PMID:2829831; IBA
